Organism: Gallus gallus
Source: Gene Ontology annotations
Aspect: biological process
Evidence codes: IEA electronic annotation

Genes annotated directly (1):
- CTH (cystathionine gamma-lyase): involved in, IEA

GO term: positive regulation of aortic smooth muscle cell differentiation
Any process that activates or increases the frequency, rate or extent of aortic smooth muscle cell differentiation.
Identifier: GO:1904831
Synonyms: up regulation of aortic smooth muscle cell differentiation; up-regulation of aortic smooth muscle cell differentiation; upregulation of aortic smooth muscle cell differentiation
Parent terms: is a regulation of aortic smooth muscle cell differentiation; is a positive regulation of vascular associated smooth muscle cell differentiation
Regulates: positively regulates aortic smooth muscle cell differentiation
